GOCC_PARALLEL_FIBER_TO_PURKINJE_CELL_SYNAPSE
Mus musculus, MSigDB 2026.2.Mm, GO cellular component

parallel fiber to Purkinje cell synapse

Exact source: GO:0098688

Members (47):
- Unc13c (unc-13 homolog C)
- Grin1 (glutamate receptor, ionotropic, NMDA1 (zeta 1))
- Ppp3r1 (protein phosphatase 3, regulatory subunit B, alpha isoform (calcineurin B, type I))
- Ctnna2 (catenin alpha 2)
- Atp2b3 (ATPase, Ca++ transporting, plasma membrane 3)
- Plcb4 (phospholipase C, beta 4)
- Stxbp1 (syntaxin binding protein 1)
- Grid2 (glutamate receptor, ionotropic, delta 2)
- Pclo (piccolo (presynaptic cytomatrix protein))
- Pfn1 (profilin 1)
- Synj1 (synaptojanin 1)
- Gng7 (guanine nucleotide binding protein (G protein), gamma 7)
- P2rx6 (purinergic receptor P2X, ligand-gated ion channel, 6)
- Calb2 (calbindin 2)
- Snap91 (synaptosomal-associated protein 91)
- Kcnj3 (potassium inwardly-rectifying channel, subfamily J, member 3)
- Kcnj9 (potassium inwardly-rectifying channel, subfamily J, member 9)
- Gnb5 (guanine nucleotide binding protein (G protein), beta 5)
- Epb41l1 (erythrocyte membrane protein band 4.1 like 1)
- Grm4 (glutamate receptor, metabotropic 4)
- Gnao1 (guanine nucleotide binding protein, alpha O)
- Mgll (monoglyceride lipase)
- Picalm (phosphatidylinositol binding clathrin assembly protein)
- Atp2b2 (ATPase, Ca++ transporting, plasma membrane 2)
- Cbln1 (cerebellin 1 precursor protein)
- P2rx4 (purinergic receptor P2X, ligand-gated ion channel 4)
- Gnb2 (guanine nucleotide binding protein (G protein), beta 2)
- Kcnh1 (potassium voltage-gated channel, subfamily H (eag-related), member 1)
- Grin2a (glutamate receptor, ionotropic, NMDA2A (epsilon 1))
- Grin2b (glutamate receptor, ionotropic, NMDA2B (epsilon 2))
- Cadps2 (Ca2+-dependent activator protein for secretion 2)
- Cntn6 (contactin 6)
- Slc16a7 (solute carrier family 16 (monocarboxylic acid transporters), member 7)
- Ppfia4 (protein tyrosine phosphatase, receptor type, f polypeptide (PTPRF), interacting protein (liprin), alpha 4)
- Slc1a6 (solute carrier family 1 (high affinity aspartate/glutamate transporter), member 6)
- Cbln3 (cerebellin 3 precursor protein)
- Kcnj6 (potassium inwardly-rectifying channel, subfamily J, member 6)
- Sptbn2 (spectrin beta, non-erythrocytic 2)
- Grid2ip (glutamate receptor, ionotropic, delta 2 (Grid2) interacting protein 1)
- Slc6a9 (solute carrier family 6 (neurotransmitter transporter, glycine), member 9)
- Tmem240 (transmembrane protein 240)
- Gria3 (glutamate receptor, ionotropic, AMPA3 (alpha 3))
- P2rx2 (purinergic receptor P2X, ligand-gated ion channel, 2)
- Gpm6a (glycoprotein m6a)
- Susd4 (sushi domain containing 4)
- Scn8a (sodium channel, voltage-gated, type VIII, alpha)
- Cadm3 (cell adhesion molecule 3)
